hemiplegia
Homo sapiens, Rat Genome Database disease ontology annotations

A central nervous system disease that is characterized by the complete paralysis of half of the body.

Identifier: DOID:10969
Synonyms: crossed hemiplegia; flaccid hemiplegia; Hemiplegias; Infantile Hemiplegia; Monoplegia; Monoplegias
Parent terms: is a central nervous system disease; is a Paralysis
Child terms with annotated genes: alternating hemiplegia of childhood (3); spastic hemiplegia (1)
Evidence codes: EXP inferred from experiment; IAGP association of genotype and phenotype

Genes annotated directly (16):
- AFG3L2 (AFG3 like matrix AAA peptidase subunit 2): IAGP from ClinVar PMID:20725928
- ATP1A2 (ATPase Na+/K+ transporting subunit alpha 2): IAGP from ClinVar; IAGP from ClinVar PMID:25741868
- ATP1A3 (ATPase Na+/K+ transporting subunit alpha 3): IAGP from ClinVar PMID:22842232
- BRCA1 (BRCA1 DNA repair associated): IAGP from ClinVar PMID:11802209
- CACNA1A (calcium voltage-gated channel subunit alpha1 A): IAGP from ClinVar PMID:25741868
- CGA (glycoprotein hormones, alpha polypeptide): EXP from CTD PMID:10566621
- CLDN5 (claudin 5): IAGP from ClinVar PMID:25741868
- CPT2 (carnitine palmitoyltransferase 2): IAGP from ClinVar PMID:10090476
- DSP (desmoplakin): IAGP from ClinVar PMID:21606396
- ECHS1 (enoyl-CoA hydratase, short chain 1): IAGP from ClinVar; IAGP from ClinVar PMID:25741868
- KMT2D (lysine methyltransferase 2D): IAGP from ClinVar PMID:28492532
- MYH6 (myosin heavy chain 6): IAGP from ClinVar PMID:15998695
- MYO18B (myosin XVIIIB): IAGP from ClinVar PMID:25741868
- ODAD3 (outer dynein arm docking complex subunit 3): IAGP from ClinVar PMID:25192045
- SCN2A (sodium voltage-gated channel alpha subunit 2): IAGP from ClinVar PMID:25741868
- SCN5A (sodium voltage-gated channel alpha subunit 5): IAGP from ClinVar PMID:11804990

Further genes annotated to more specific terms (1):
- TBK1 (TANK binding kinase 1)
